# regulation of protein localization to mitotic spindle pole body

Organism: Candida albicans SC5314
Source: Gene Ontology annotations
Aspect: biological process
Evidence codes: IEA electronic annotation

Any process that modulates the frequency, rate or extent of protein localization to mitotic spindle pole body.

Genes annotated directly (1):
- CDC15 (serine/threonine protein kinase): acts upstream of or within, IEA

Identifier: GO:1902542
Synonyms: regulation of protein localisation to mitotic spindle pole body
Parent terms: is a regulation of protein localization to spindle pole body
Regulates: regulates protein localization to mitotic spindle pole body
